MIXL1 (Mix paired-like homeobox)
Homo sapiens, ChEA3 tissue library, prostate

Content: genes co-expressed with the factor in samples of this tissue

Co-expressed genes (300):
RPL21P122, NR1I3, SIX3, RPL13AP6, MTND4P30, RP11-354K4.1, AL354828.1, RP11-10G12.2, SLC49A3, B3GNT4, RPL5P9, FOXH1, BRICD5, DLEC1, HMGB1P1, RP11-345J4.5, ANKRD19P, CTC-479C5.12, RPL23AP57, PSMD10P2, RP11-290O12.1, RP11-315D16.2, RMND5B, RP1-296G17.3, SLA2,
YWHAEP1, SUN3, RPL12P13, RP11-820K3.2, RP11-130L8.3, RP4-785G19.2, FUT2BP, FAM221B, AIPL1, DHRS7B, PTGDR2, FAM133DP, PTGIR, SRPK2P1, GS1-309P15.4, AC008686.1, RP11-90O23.1, GABBR2, AC091492.2, TRIML2, RP11-734E19.1, ZNF414, MGC2752, DND1, CTC-484M2.1,
SPDYE7P, KCTD19, RPL5P24, RP11-542C16.2, RP11-23E10.4, DEGS2, MTND2P12, DPP6, AC005281.1, SHC1P2, ZNF526, DGCR6, ST13P2, RP11-434D2.9, RP11-480O10.2, CSTL1, RP11-692M12.5, RAB13, ZNF257, GBP1P1, RPSAP69, THOC2, TBCAP3, RP11-983G14.3, PHKG1,
SLC60A2P1, RPL5P12, RPS8P10, CABP7, RSPH9, POLD4, CCL15, DNASE2, RP11-24B13.2, PRR23C, MESD, SLC25A48, RP13-130D24.1, RPL12P27, FIMP1, BRD7P2, GAGE1, FUZ, DNAJC17, RPL12P12, AC111200.2, AC129778.2, GINS2, GP1BB, RPSAP75,
RP11-36C20.1, DBIL5P, SH2D7, CD72, RP11-48B14.1, RP11-701I24.1, RP11-234N17.1, COA8, NPM1P4, GRK4, RP11-93O17.2, CMB9-22P13.1, CTU1, YBX1P1, CCDC34, CTD-2090I13.3, CHST5, METRN, RNASEK-C17orf49, P2RY11, DALRD3, KRTAP5-4, CHIAP2, RPL13AP3, LL0XNC01-131B10.2,
CCNB3P1, ST13P15, ZNF90P3, SNRNP35, CTC-260F20.3, EMILIN3, RP11-628J14.1, AD000671.6, DGAT1, NENF, KRT42P, GALNT9, CCDC74BP1, RPF2, TEX11, ARID3A, HMGN1P38, TMEM223, SLC13A1, RAD9A, CRLF2, PIPSL, EIF5B, RP5-928E24.4, PIGM,
GPATCH1, CTD-2192J16.22, SLC39A4, PPP1R27, CCDC107, RP11-691N7.6, AC004953.1, MNS1, RPL23AP38, TEKT3, STK16, RP11-113I24.1, RPGRIP1, PPM1N, SMDT1, FRG1FP, HMGB1P5, CCDC174, ST13P3, LSMEM2, HMGN1P14, AC013474.4, MIEN1, FIBP, RP11-54D18.4,
RPL12P42, SHCBP1L, RP11-3B12.4, LYPD4, ABHD1, ING2, PPP1R14D, SUPT4H1, IFT122, ODAPH, COPS6, MMAB, RP11-15G8.1, TREX2, MMP24, MYL10, ALKBH4, AC009950.1, GJD2, QTGAL, CEP104, ARL14EP, PURA, ECE2, KLLN,
FOXP3, ARHGAP19-SLIT1, SLC4A1APP1, HMGN1P37, HTATSF1P1, BCL7A, SYT14, POLR1G, CEP19, DYDC1, NPB, NAP1L6P, CENPK, NDUFS6, KNOP1P4, NQO2, TMEM239, TMEM191C, RP11-804M7.1, C17orf67, TBCAP2, LIN7B, GCC1, AC005752.10, TTLL2,
RP11-29H23.5, TM7SF2, BNIP3P28, MTCO1P25, UNGP1, B3GAT2, CWF19L2, CTC-454I21.3, BNIP3P1, MXD3, SIL1, PECR, SRP72P1, GRM3, RP11-356M20.2, RWDD4P2, DDX25, FAM78A, HS3ST1, BAIAP3, LYPD5, TRAPPC5, ANKRD16, ZNF385C, JMJD8,
GPR85, EIF5AL1, CHCHD5, EFCAB10, FGF8, ITFG2, BCDIN3D, ZG16, FAM110A, TYW2, C5orf63, PTMAP1, TTC36, ADAM29, PRRG3, GAGE12E, TIMM50, WDR55, C12orf43, CIMIP2A, GUSBP5, MTND6P4, MYLK4, MGMT, TMEM41A,
HOATZ, ZNF90, WDR83, PDILT, KANK3, OR7E14P, MRGBP, ZNF428, PAICSP1, HDDC2, STOML1, RP11-43P5.1, PTRH1, OR8B6P, EIF2S2P2, SLC36A2, PDE6B, GGTA2P, SLC7A9, MTHFD2P1, POLR3K, SNRNP48, RPS26, RSU1P2, CCDC27
